Maturity-onset diabetes of the young
Homo sapiens, Enrichr library Rare Diseases AutoRIF ARCHS4 Predictions

Set type: genes associated with a disease
Resource: https://amp.pharm.mssm.edu/geneshot/

Genes (200):
PLS1 PAH CLRN3 SLC7A9 FTCD ABCG8 MTTP SLC5A9 EPB41L4B SCG5 ANGPTL3 MOGAT2 INS CYP2C18 SLC28A1 PRAP1 TSPAN8 SLC39A14 ANXA4 EPHX2 SEC16B TMEM176A TMEM82 PRR15L SLC38A3
EPCAM SLC2A2 ORM2 ALDOB KHK ERBB3 AGT EPS8L3 ENPEP AOC1 CPE CRYL1 MAT1A UGT2B7 ITIH3 MEP1A NAT2 APOA5 ACOX1 ITIH1 SCGN ADH1C GLYCTK SLC7A2 ENTPD5
AGXT SERPINA4 C8A TMEM176B CPB2 DPEP1 SLC30A8 NR1I2 F2 ACSL5 CHDH OTC RBP4 PROC ITIH4 C4A AGFG2 ELAPOR1 CDH17 ENTPD8 FMO5 GPX2 ISX XPNPEP2 ITIH2
HADH APOC3 RNF128 NR0B2 EHHADH MYO1D ALB BHMT2 PIPOX HPR FGB APOH VIL1 ABCC8 F7 MYO1A SELENOP PLG SLC38A4 SERPIND1 CYP4F2 ACSM2B F10 GJB1 MST1
TMEM45B SLC23A1 SERPINA3 RAB17 PBLD C8B FXYD2 PAPSS2 MLXIPL CIDEB RP11-407N17.3 PCK1 ADH6 A1CF ANPEP HHLA2 PDX1 RGN F11 PCK2 INS-IGF2 MUC13 ABCC6 TM4SF5 C1orf115
UGT2B10 GOLT1A AMBP CYP4F12 FGL1 G6PC2 ABCG5 APOC4-APOC2 GPX3 SLC6A19 TMEM37 AADAC VTN RP11-903H12.5 FABP1 C3 C2 FAM3B MST1L ASGR2 SERPINF2 CFI CREB3L3 ANG CCL15-CCL14
GPT SLC5A1 TMIGD1 CDHR2 AKR7A3 PTPRH NHERF4 CYP4A11 SLC17A4 SERPINC1 FGA ACSM5 SLC13A2 PRODH2 GUCA2A C5 PDZK1 ERO1B HNF4A SERPINA10 MAN1A1 UNC5CL USH1C SEMA4G SLC15A1
G6PC1 CFB DPYS UGT2A3 FGG KNG1 ASGR1 SERPINA1 GBA3 HGD HPN SMPDL3A NR1H4 CES2 GC MAOA GUCY2C CDHR5 HAO1 PLA2G12B LGALS4 AMN MBL2 CYP2J2 SLC39A5
